Kinase: AKT2 (AKT serine/threonine kinase 2)
Species: Homo sapiens
Database: KEA3, prePPI library
Content: binding partners predicted by PrePPI

Interacting proteins (1480):
LPIN1, CXCL12, SUMO2, SRSF12, MSI1, MAPK9, ITGAV, STKLD1, NFKB1, F3, GYG2, SIK1, SYK, MAP3K11, LAMTOR5, MEN1, FES, G6PC1, PPARG, TGFB1, CX3CL1, DAG1, CAPN1, PRKAG3, SIVA1,
MASTL, CDKN2B, AHSG, ATP7A, MMS19, UCP2, ERBB3, STK38, FGF19, TPI1, TEK, APOA4, HIBADH, ACVR1C, ERN2, ANXA7, EDNRA, PHLPP1, MED1, EDN2, UHMK1, MAP3K21, ULK1, PPARGC1A, GABBR1,
SNRPN, CNKSR3, ECH1, SMPD4, PLCG2, GIP, EPHB4, PRCC, B4GALNT1, UBN1, SST, NPY, GALNT1, PMCH, TGM2, AP2A2, MAP3K6, MAP4K2, C2orf68, EPM2A, PRKCE, STAC, P2RY1, ITPR3, CCNY,
PKM, PRKCB, BARD1, EIF4EBP2, ARHGEF40, POLDIP3, IP6K2, H2AX, TSPO, IRS2, HDAC6, GRK6, CDK9, AIFM3, BABAM1, LACRT, CDH1, SMG5, B3GAT2, ACOT7, MAPK8IP3, SERPINB8, PIK3R1, B3GNT8, CDX1,
SORBS1, P2RX1, XIAP, IRAK1, FYN, NISCH, PRKAR1B, TNFRSF1A, NOS3, SNRNP70, PEX7, WBP2, GRB10, HBB, TRA2A, ITSN1, RTN4, ECD, IL1B, SLC35D2, WFS1, BDKRB2, HOMER1, SNAI1, PDP2,
SGK1, KCNK4, GSK3B, AXL, PRKD3, PPP1R2, GRM5, GYS1, ACOX1, LATS1, ACVR2A, PHKG2, EPHB1, KCNA5, MADD, PIK3CA, YWHAQ, FPGS, PXK, SGK2, F2RL1, MCHR1, ACE, ARHGEF6, HK1,
YWHAE, CAMKK1, PPP2CA, CSNK1A1L, EZR, RUNX1T1, MAP4K3, ZNF106, SLC6A6, TCF3, TSC1, WNK4, JPH2, LYN, DDX42, GRB7, TLR4, NEK9, EDN3, GALNT5, PLD3, PRKCA, KAT2A, TBCK, ATP1A1,
UBE2I, BEST3, SLC37A2, NRBP1, DDR2, MAST1, MSN, UACA, NUAK2, AP2B1, YWHAH, CREBBP, JAK2, BAHD1, PPP2R1A, XYLT1, FZR1, AKT3, HNRNPLL, FSHR, CCND2, LIMK1, MLLT1, BAIAP2, CHRNB2,
F2, CDK1, PPP2R5B, KIT, F7, PIK3R2, SMPDL3A, MAP4K5, SLC27A5, BRSK2, PPP1R3A, DBNL, ETV1, STK32B, XRCC6, NR4A1, ENPP1, GNB1, CLN6, DRD4, NTRK2, MAPKAPK3, GIMAP5, AGAP2, F2RL3,
UST, PTK2, MINK1, LIPG, GATA2, WNT4, PRKD2, COLGALT1, SLC25A10, SERPINE1, PLA2G10, ATR, CDC37, DUSP12, GTF2F1, ITGB2, SMAD1, ESR2, PTGS2, SMARCB1, RPS6KA2, RBM15B, GNB2, PITPNC1, MYOD1,
PPP1R2B, RARA, UIMC1, IL1A, CDK4, SMAD3, BGLAP, SIK2, CAB39, HNRNPK, KMO, YY1, NCOR2, P2RY12, ERBB2, NEK3, PRKAA1, ACOX3, MELK, RAF1, ACSL6, DNAJA1, DNAJB6, FGFR2, MAP3K13,
MAP3K7, CSNK2A1, CACNA1G, TP73, PTPN2, ATP1B1, CSK, DAP, MAPKAPK5, CCNE1, TP53, KMT2D, PLA2G2E, SKI, POLR2A, ETFDH, PDZK1, PDE3A, FLT1, FABP2, SFN, PTPRA, RBM5, PFKFB3, CHUK,
MAPK13, RPE, SENP1, NOS2, MTOR, ACADS, AXIN1, SIK3, SMARCC1, UTS2R, KDR, UQCRC1, CCL1, KLK5, PTPN11, APOC3, PTPN23, SHC1, TSC2, YWHAG, AVP, ZFP36, GNMT, KRT18, PDE4C,
HNRNPA0, TRIB1, ERN1, HSP90AA1, PPP2R5A, DLAT, TP53RK, CWC22, SNX17, FGD4, FGFR3, VAV1, MAN2A2, ASPG, ZFYVE9, FARP2, P2RX3, SLC2A4, TSSK6, B3GALT1, MAPK8, CAMK1, SCYL1, MAP3K9, CIDEA,
CDK5R1, MASP2, SCRIB, PTBP1, NEK8, PDPR, AKAP5, CTNNB1, SUMO1, CELF3, PFKFB1, PPM1A, EPHA10, PRKACG, PTK6, CDC42BPA, ADAM17, JAK3, GM2A, P2RY2, MAPK8IP1, AR, NEK1, NEK5, AGAP3,
PDK4, APOE, DHX9, GHSR, CAMP, TBC1D2B, COL1A1, FANCA, RIOK3, PSMD1, MBD1, SP1, MKNK2, GOT2, LATS2, HDAC10, IRAK2, ACADVL, DOCK7, PLCB4, THBS1, PAK2, EPHA3, PROC, MATK,
PI4KA, CCNA1, CRYAA, POMK, PRKAG2, LMNA, CAMKK2, PLA2G15, ABCG1, INPP5K, ECM1, SBK1, NCK1, DNAJB2, SQSTM1, CELF6, RAD51, TRPC1, CHST12, MAPK15, APOC2, PKD1, SOD2, PSMD9, SPAG9,
MAPKBP1, ACP5, HIF1A, GPAM, PRKCZ, SFPQ, HDAC3, TESK1, BSG, TH, H3C1, STAT3, PINK1, LRP1, PLXNA3, P2RX5, SMPDL3B, FGF21, NTRK1, CAMK1D, RPN1, CSNK1A1, KALRN, MSTN, STK4,
F2R, GATA4, TCIRG1, ANGPTL3, MLYCD, CDX2, OGA, BECN1, OPRM1, RBM38, GALNT3, CCNG1, GCLC, INSR, AMHR2, RBM10, CACNA1A, SOCS2, POMGNT1, EPHA1, MAPKAPK2, CXCL8, TLR3, SMAD7, PSMD10,
PSMB4, PFKFB2, BAD, INTS1, IL11, EDN1, STEAP4, CNR1, FLT4, CCND1, DDX3X, MAN2B2, RPS6KA3, EP300, PLA2G1B, PRKDC, IL6R, IGF2, FGFR1, SUPT5H, PTPN22, GPS2, UBD, CDK5, PLA2G2A,
INPPL1, FGD2, MAT2B, B4GALT7, PARP1, NDST1, CBLB, FGFR4, MPP1, HSPA4, ACSL4, PRPF40A, MKNK1, EEF1G, SRC, EMD, CHEK1, INSRR, TNF, MARK1, STK40, ABCD1, MTCP1, DGKZ, ECSIT,
KLKB1, TRH, BCL2L13, ROBO2, PIK3C2B, PTPRN, PRKAR2B, ABI1, AGER, MAPK8IP2, AP2A1, PIM2, XYLT2, NPAS4, STK36, APOA2, ELK1, P2RX7, DAPK3, MC1R, SNRK, NPAS3, ACER2, TAF1, AVPR1A,
PSMD2, NR1H2, TTC3, EGLN2, FKBP4, GAB2, TNIK, CLK1, MAPK14, MDM2, DOK4, HK2, THRA, SLC35A4, U2AF2, IL6ST, RHOQ, TSC22D3, CSNK2A2, MAS1, NOS1, S100A7, HRH1, PIM1, DCTN1,
TTBK1, NKX2-1, ITGA4, ATF3, MID1, VIM, SOX1, CORO1A, CAMK2A, SPEG, PRKAB2, COLGALT2, MAP3K2, ATP9B, TRERF1, PKNOX1, STIM1, SLC6A18, HGS, MORC3, CDC42BPG, USP11, PDPK1, HDAC7, CD44,
NF2, ATP1A2, CCND3, PTAFR, CXCL10, PTPA, PKN1, RPS6KA4, RAC1, HSP90AA2P, CCNA2, FUBP1, CCL17, HSF1, DOK1, ADIPOR2, RET, DAGLA, PRKAB1, PHKG1, HS6ST1, CAMK2G, PPP1R2P1, ARHGEF7, PAX7,
WNK3, NMUR2, APAF1, SMAD2, WNK2, DVL3, SNX27, SMURF1, FEM1A, VCAM1, C1QTNF2, MAST2, STK24, ADIPOQ, PLK4, PLEK, ULK2, GAK, ADRB2, HSPBP1, AP4M1, RAPGEF1, CCL22, VEGFC, GBA2,
CST3, GCHFR, INS, STK16, GRB2, ACO2, BMX, PLD2, WNT10A, ILK, PIM3, FOXO1, RTKN, PIK3CD, FUT8, PTK2B, INPP5J, ACVR1, RANBP3, NKX2-5, PHIP, OXSR1, SRRT, SMPD1, MAPK12,
MIB1, PRKCD, RELA, DAXX, CASK, ANGPT2, SLC2A8, IKBKB, MOGS, SLC16A8, NRL, ARAF, SF3B3, ABCA1, SIRT1, CCL14, COQ8A, VCP, DVL2, RSF1, ATF4, PTEN, MAP3K8, AURKA, SLC17A5,
TSSK2, CSTA, ARRB2, SOCS3, CRKL, MASP1, PLS3, DDHD1, TAOK1, ARNT, EPHB2, SGSM3, ICOSLG, TRIB3, NAGA, ROS1, NFKBIL1, YWHAZ, SF3A1, STAT5B, PRKAA2, PLEKHA8, SOX9, HIP1, CACTIN,
PRKACA, CPT2, SLC35D1, SEMA3F, FMO1, BCAR1, ADRA1B, PON1, MRE11, ATM, IGF1, DYRK2, PPBP, B4GAT1, ESR1, BCL2, HDAC9, HNF1A, TNKS, SRRM4, PACSIN3, MYLIP, FRS2, ACTN4, SLC2A11,
CSGALNACT2, CLK2, PLA2G6, SLC15A1, PTX3, PAK6, SLC4A8, DDAH2, GAA, ARAP3, PPP1R3C, TFE3, BTK, PTPRE, PPP5C, PPARGC1B, ROR1, GSK3A, BMP2, ADAM10, SYNJ2, WWP2, RBM25, SEMA4C, NLK,
CREB1, SORBS2, MAP4K1, TSSK4, ABCA2, CD81, HNRNPH1, DUSP10, HDAC4, PPP1R1A, CD36, PPP2CB, CDH13, SOCS1, CYTH3, USP39, SLC4A7, NOTCH4, PKIG, CIT, NOD2, PRDM16, TRPV4, EIF2AK2, STK32C,
MAP2K6, SH2D3C, MUL1, GCH1, HNRNPM, TNFRSF11A, ABHD5, ABI3, ATP10A, RNF126, FURIN, CSNK1G1, SH3RF1, RB1, CSTB, RCHY1, MTA2, SH2B2, VEGFB, ATXN1, TLR2, THBS4, MARK3, RPS6KA1, ACVR2B,
PDPK2P, MAP3K5, P2RX2, OSBP, CYTH2, TNK2, TUBB2B, PDE3B, PYGB, IL13, IL16, PLEKHO1, PIK3R3, TCL1B, HNRNPF, IL6, HTT, F12, GLYR1, PPP1CC, HSPD1, SLC35C1, GRM1, PRPF40B, MAP2K1,
PEA15, CD2AP, PHKA1, CAV1, TMED2, CHID1, PPARD, HCRT, ABL1, RNF31, FOXM1, UCP3, SLC8A1, STRADB, EPHA8, ARRB1, CBL, PRKAR2A, PNPLA6, CSNK1E, MYH4, NKX1-1, ITCH, VASH1, DYRK1B,
RAB3A, PTPN1, IL10, FOXC2, SMARCC2, PNPLA3, NRDC, PDGFRB, MCC, DAPK2, PA2G4, CAMK2B, MYH8, HSPA1L, SLC37A1, ILF3, SLC2A1, ACAA1, CELF1, RAB3D, HNRNPA2B1, CPT1A, LPAR3, COG7, AGT,
MAVS, EHMT1, PSME3, GRIN2B, HDAC1, CPTP, ARHGDIA, CCL16, AFF2, GREM1, NFKBIA, DYRK1A, GNAI2, EYA3, STAT6, FOXO4, CXCL13, ERBB4, CD2BP2, CLIP3, IGF1R, TOPBP1, PPP1R3D, PML, VDR,
TAOK2, TYK2, AADAC, POFUT2, ATP6V0A1, GABPB2, AGTR1, EHHADH, PSMD3, ZER1, PPP2R5D, MAP2K2, FAF1, IP6K1, CLNS1A, JMJD6, RPS6KA5, BAX, LIF, OSBPL9, ACOX2, GATA1, GAPDHS, GYS2, CRAT,
IFNG, THRAP3, JPH3, VAV3, CHKA, PLA2G4A, ALG1, ESRP1, OSBPL10, ROCK1, NEIL1, GPI, NEDD4L, ICAM1, MIF, DDR1, SPRED2, GLRA1, PRDX1, CSGALNACT1, TERF1, RNF180, AVPR1B, EIF2AK1, TGFBR1,
TTBK2, ROBO1, AGAP1, GRIN1, MAP3K12, CCNB1, IRS1, CMAS, MAP2K3, GPS1, CERCAM, BMP6, U2AF1, HMGA1, PRKD1, HNRNPU, B4GALT1, PPP1R3E, NKX3-1, PRKCI, SRMS, MGAM, MBD3, STK33, EMX2,
JAK1, DMPK, ACTB, RPS26, FERMT1, EPHA5, CISD1, PTPRF, PAK5, FASN, GRK4, NDUFS4, TRAF6, MET, HIPK2, PRKACB, GGA1, POLR1B, HNF4A, PKN2, ADORA1, ACACB, APOA5, PRKCQ, PRKAG1,
PHKA2, SLC12A2, NR1H3, SNCA, AKT1S1, ATP1A4, TRAF4, GRK5, PHKB, LCK, DNAJA3, PSMD4, GRK1, MYLK2, SLC9A3, MAPK11, MBNL2, MECP2, CAB39L, KSR1, MTCH1, PI4KB, TIE1, NOTCH2, BMPR2,
CUL5, ARPP19, CCNC, SLC16A1, YWHAB, HIPK1, NOTCH3, PDK1, G6PC3, GLIS3, GRB14, GNAT1, PLCD3, TTK, MXD4, PKMYT1, PSMC4, CCL2, CLTCL1, HCLS1, ACSL5, OSM, GRK2, CDK11A, ARHGAP6,
APPL1, RIPK2, EXT2, CDKN1B, SCAP, BRAF, MBNL1, CASP9, HSP90AB1, AKAP1, CDK11B, KAT5, PLOD3, CHST13, GIT2, ANXA1, CSNK2A3, YES1, CCNO, PTPRO, RXRA, SF3B2, PLD1, CPSF7, ST6GAL1,
CD28, CDK16, CALR, GHRL, MAP3K3, OSBPL1A, TCL1A, PCDH12, NONO, CLK3, MYLK, TMEM17, NPAS1, BMPR1A, PLIN2, APOBEC1, HACD3, SCNN1B, KLRK1, ALK, TRIM28, RPS6KB2, RPS6KA6, NEK10, CRYAB,
PKNOX2, EPHA7, HBEGF, PDK3, CSNK1G3, EGFR, MXI1, FER, RPS6KB1, CDK18, DCLK1, HIPK4, ACOT8, FN1, DAPK1, CDK7, MAP3K20, SRPK1, PIK3CG, PRSS8, WNK1, SLC27A1, DYRK4, EIF4A3, EPHA6,
UBE2L3, CSNK1G2, TUBB, SCG2, PLA2G5, TRAF2, LRRK2, C6, PTPN3, PRKG2, EIF4EBP1, PEX13, CD276, PPP1R3B, SORBS3, ACER1, OXT, KLK14, ARHGAP27, F11, SRSF10, MIB2, CDKN2D, HK3, HRH3,
CRK, GLA, FICD, ABL2, SETDB1, SBNO2, VEGFA, AAK1, HNRNPL, NR1H4, MAST4, HS2ST1, RAD23B, EPHB6, YBX1, VRK3, STK11, NEK11, CCKAR, PEX5, STRADA, ITGB3, PDGFRA, OPRD1, BCL3,
SOX2, USP4, NAPEPLD, BCL2L1, PKDCC, GNAO1, EIF2AK3, PPARA, PAK1, SMAD6, MAK, FAAH, IKZF4, PAK3, PCK1, NFKBIB, RASA1, STUB1, ACTN1, FABP1, SLC27A4, DUSP3, UBTF, CUL1, PIK3CB,
KHSRP, SEPTIN2, SMAD4, ACVR1B, NPM1, VAV2, ITGA2, PRKRA, ADAM9, CXCR4, ENO2, GALC, PSKH1, NEK4, WASF2, ROR2, HADHA, PLK2, PPP1CA, MGAT2, ATP8B1, CSNK1D, VTN, ESPN, STK25,
RACGAP1, NBN, ARAP2, HSPA5, PKN3, TSC22D4, RNPS1, CCL18, GCK, SLC25A20, MAP2K4, BIRC7, MAST3, NEK2, RICTOR, EPHA4, GHRH, MARK4, ATP1A3, AURKC, PRKAR1A, TAOK3, PTPRG, TACR3, APOB,
PNPLA2, STAT1, TRIB2, CREB3, APLP1, PPP1R16A, CUL3, NDFIP2, AQP2, MAP2K5, CXCL5, PDK2, PDGFB, ACVRL1, MAP3K14, OGDH, CRACR2A, CDX4, PYGM, CELF4, CLASRP, STARD3, PLK1, APP, PRP4K,
IGFBP1, FLNA, PTGES3, PEBP1, RIPK1, RORA, CAMK2D, CCNF, DRD3, SFSWAP, MAPK3, LDLRAP1, SGK3, MYH2, MAPK10, HSPA8, NRBP2, NCK2, RPS13, ARFGAP1, PRKCH, EIF4B, PAK4, PPP1CB, HNRNPA1,
KAT2B, HADHB, ABCD3, CBX5, BMPR1B, CASP3, NEDD4, PKIA, CLTC, PHLDA3, XRCC5, PFKFB4, B3GAT3, MAP3K1, RPTOR, SRPK2, PRKX, GAPDH, ECHS1, SIN3A, NOTCH1, PDCD6, ABCG8, CDK2, CCL26,
HMGB1, ALDOB, GLI3, SOCS7, DRD2, STAT5A, GNE, NEK6, RPS3, FKBP1A, LEP, DGKD, FITM2, PLEKHA1, HRAS, EFNB1, SMARCA4, STIM2, STXBP4, ITK, NTRK3, EPO, PHF12, HERPUD1, STK39,
PTPN18, GRAP, ADIPOR1, PDC, SH2D3A, RBL2, SLC19A1, HKDC1, SLC35D3, BAZ2A, RSKR, IGBP1, EPB41L5, PXN, APC, BIRC5, BAG3, ARF6, SOX7, EPHA2, BRCA1, SRRM2, MAP3K10, AKT1, PRKCG,
IKBKE, ORAI1, NCOR1, MAP3K4, TCF7L2, DHCR24, NFKBID, MAPK1, POFUT1, MLXIPL, PDE5A, SIN3B, GAB1, GMIP, CDC42BPB, RAB5C, OSBP2, CDK6, ASAP1, MAX, GIT1, USP14, SH3D19, AGRP, MAP3K19,
MBNL3, WDTC1, SRF, RAG1, CCM2, USP5, PLCG1, MAP2K7, B3GALT6, ABCG5, SHKBP1, CDKN1A, EXT1, IFI6, AKT2, NAMPT, SHC3, CRH, MARK2, NHERF1, CDK3, CDKN2A, OCRL, ESRP2, CLK4,
APOA1, MAPK7, TGFBR2, SPRR2A, P2RX4, PIN1, HIPK3, FGF10, IFT57, CDK13, SKAP1, PAX3, CAPN10, ESYT2, ENO1, CERT1, RB1CC1, TICAM1, CDK10, F10, HCAR3, CCL5, TNFSF11, SCN3B, FFAR1,
CCL24, SMPD3, FGF7, FGF23, NPHP1
